Organism: Homo sapiens
Source: ChEA3 tissue library, skin
Content: genes co-expressed with the factor in samples of this tissue

Co-expressed genes (300):
NEBL, L3MBTL4, AFF1, FGFR2, KMT2E, PDCD4, MAP3K1, PPM1L, NFIA, MRTFB, BCL11B, BCL11A, GRHL2, FAM135A, PLEKHA1, NPNT, GAN, RORA, HLF, HIPK1, TPRG1, GRIP1, FBXW7, PCMTD1, AFTPH,
ABLIM1, ATAD2B, SMARCA2, TET3, DLG2, RETREG1, SLC15A1, TIAM1, RMND5A, OTUD7A, NCOA2, DOCK9, VPS36, AADACL2, CLEC2A, BRWD3, NAB1, CLCN3, CD1A, MPP7, YPEL2, ENDOU, HOOK3, DAAM1, P2RY14,
HIPK3, TNFRSF19, KLF8, LRATD1, IL33, PCF11, SIAH1, ETV3, YTHDC1, LRRC1, CLPX, AXIN2, ZC3H6, ID4, ARAP2, CLDN8, ZNF273, TANC1, MAF, EMP2, HOMER2, ARL5A, SH3BP2, TAF1, CPEB2,
NPY1R, CD1E, KIF21A, DSG1, HYCC2, P2RY1, NIPAL1, RAB14, MAP4K5, CA13, ZNF711, TTC39B, REST, CLINT1, MBTD1, FAM13C, UBE4B, SPRY1, CD9, SLC22A3, CLIP1, ITM2B, MKRN1, ANKRD46, YTHDC2,
ATP7A, SELENOP, CPEB3, LRRC8B, CNTNAP3B, TULP4, TET2, RAB6A, TMEM168, HAL, SHTN1, ZC3H11A, TC2N, MUC15, PIK3C2B, GATM, SPOPL, NMNAT3, PPP1R2, EGR3, BAZ2B, SH3D19, PPP4R3A, OTUD1, ITM2A,
N4BP2L1, PGAP1, ADTRP, CCDC6, BPIFC, PREPL, TMEM106B, JMY, AC025335.1, CSRNP3, SLC16A10, UVSSA, CNOT6L, ANGPTL5, EPS15, RAB3D, GCH1, UBN2, CCL14, MBNL2, ALG13, KRT77, TMEM65, RNF149, SLC22A5,
PLEKHF2, RERGL, PDZD2, H3-3A, HECA, LSM14A, POLR2M, PPM1B, GLCCI1, FEM1B, IQANK1, MYLIP, PPARGC1A, DSC3, ZBTB43, MYO6, RP11-452N17.1, MYB, TFAP2C, RP11-504P24.3, LRIG2, PANK1, PERP, ZC2HC1A, BTC,
EXPH5, EGLN1, PIK3C2G, PPP1R14C, CHPT1, PCDHB4, SRRM1, RELCH, MAP3K2, EMCN, C11orf71, LIFR, ZDHHC21, TJP1, ARHGAP12, ARHGEF35, ZBTB18, CYP4X1, CH507-9B2.9, ZNRF2, NHLRC2, TSPAN13, GJA1, SLITRK2, HEATR5B,
PALMD, DDI2, LY75, CDC42SE2, SLC19A2, MPZL3, ITPRID2, SH3BGRL2, SPTLC3, SLC28A3, GPBP1L1, MFSD6, RP11-569G9.7, ACADL, XK, CTNNBIP1, HOOK1, GIPC2, OARD1, BCL6, USP6, DAPL1, TSPAN8, PUM2, CTDSPL2,
PTGER3, CDC37L1, HEY2, ABI1, ATF7IP, KIF13A, SULT1E1, KLF5, ARID1B, DLG5, SASH1, CPE, EPPK1, RCOR3, GATA3, CCDC152, AUTS2, RAB1A, GGTA1P, KL, RABL2A, PELI2, SERTAD4, LDLRAD3, SH3RF2,
TRIM33, CCL15-CCL14, RAB11A, STK24, PCDHB14, SVIL, ZNF431, SOX6, SMIM14, BMP7, MAFB, PHF10, GLTP, IRF2BP2, H3-3B, BARX2, SLC9C1, ATP1B1, PLEKHG1, FBXO3, REEP1, PER3, NCOA3, IPMK, OSBPL8,
FOXO1, CILK1, TNFRSF13C, CCSER2, LONRF1, SCN7A, ELOVL4, ZBTB33, ZNF91, BICRAL, RAB10, KLF3, ITGA9, PHYHIPL, OXR1, ZNF117, MED13, TRA2A, TRIT1, NAP1L2, GABRA4, RP11-255H23.2, LVRN, PLA2G4D, NDUFA5

Transcription factor: NFIB (nuclear factor I B)
